Organism: Homo sapiens
Source: Enrichr library PhenGenI Association 2021
Set type: genes mapped to variants associated with a trait
Resource: https://www.ncbi.nlm.nih.gov/gap/phegeni

Genes (97):
ACOXL, ACTA2, ARSB, ARSJ, ASCL2, BAK1, BANK1, BCL2, BCL2L11, BMF, BUB1B, C11orf21, CAMK2D, CASP8, CCAT1, CDC42EP3, CFLAR, CFLAR-AS1, CIB3, CIMAP1B, CLPTM1L, CMC1, CSRNP1, CXXC1, DACT3-AS1,
DMRTA1, DTNB, ELL2, EOMES, EXOC2, FABP3, FARP2, FAS, FAS-AS1, GEMIN8P1, GNAS-AS1, GPR37, GRAMD1B, HDLBP, HLA-DQA1, HLA-DQB1, HLA-DRB1, HYCC2, ID3, ILRUN, IPCEF1, IRF2, IRF4, IRF8, LEF1,
LINC00378, LINC01082, LOC100507377, LOC400997, LPP, MAP2K2, MDS2, MIR1207, MIR1208, MIR4301, MIR6774, MNS1, MYNN, NCAPH2, NCK1, NDUFAF7, NFE2L3P1, OAS3, ODF1, OPRM1, PHLPP1, PMAIP1, POT1, POU5F1P2, PRKD2,
QPCT, RFX7, RHOU, RPL10AP12, RPL6P16, RPLP1, SDHDP3, SERINC2, SERPINB6, SKA1, SP110, SP140, SRRM1P1, TERC, TERT, TMPRSS5, TSBP1, TSPAN32, UBA52P6, ULK4, ZBTB7A, ZNF280D

Gene list: Leukemia, Lymphocytic, Chronic, B-Cell
